Organism: Mus musculus
Source: miEAA, NPInter mature

microRNAs (10):
- mmu-miR-743b-3p
- mmu-miR-339-3p
- mmu-miR-763
- mmu-miR-298-5p
- mmu-miR-92a-2-5p
- mmu-miR-667-3p
- mmu-miR-743a-3p
- mmu-miR-693-3p
- mmu-miR-323-3p
- mmu-miR-423-3p

microRNA set: Psme3
